# G protein-coupled opioid receptor activity

Organism: Macaca mulatta
Source: Gene Ontology annotations
Aspect: molecular function
Evidence codes: IEA electronic annotation; ISS sequence or structural similarity

Combining with an opioid (any narcotic derived from or resembling opium), and transmitting the signal across the membrane by activating an associated G-protein.

Genes annotated directly (1):
- MRGPRX2 (MAS related GPR family member X2): enables, ISS

Genes annotated directly: enables, IEA (6):
A0A5F8AGU4, NPBWR1, OPRD1, OPRK1, OPRL1, OPRM1

Identifier: GO:0004985
Parent terms: is a G protein-coupled receptor activity
Child terms with annotated genes: nociceptin receptor activity (1); beta-endorphin receptor activity (1); G protein-coupled enkephalin receptor activity (1); morphine receptor activity (1); dynorphin receptor activity (1)
